Effector T(Teff) cell, Ovary, Granulosa cell tumor
Homo sapiens, CellMarker 2.0

Cell Ontology: CL:0000911
Papers: Ovarian granulosa cell tumor characterization identifies FOXL2 as an immunotherapeutic target. JCI insight 2020 (PMID 32814714)
Tissue: Ovary
Condition: Granulosa cell tumor

Marker genes (1):
- CD45RA: experiment (PMID 32814714)
